# Multiple self-healing squamous epithelioma ORPHA:65748

Organism: Homo sapiens
Source: Enrichr library Orphanet Augmented 2021
Set type: genes associated with a disease
Resource: http://www.orphadata.org/

Genes (101):
ACAP2 ACSL4 ACTR2 ADAM10 ADAM17 AGFG1 AP3B1 AP4E1 APAF1 ARSB ATP11C ATP13A3 ATP7A BACH1 CCNT1 CHSY1 CHUK CREB1 CTNNB1 DDX3X DICER1 DNAJC13 DOCK11 EDEM3 ELMOD2
FBXO30 FEM1B FRS2 GABPA GNA13 GNAI3 GNB4 HIF1A HSPA13 IGF2R IKBIP IPMK IQGAP1 LTN1 MAP3K2 MAP3K7 MARCHF7 MED23 MEX3C MFAP3 MIB1 MIER3 NUFIP2 OSBPL11 OSBPL8
PCNX1 PICALM PIK3CA PIKFYVE PPP4R2 PTAR1 RAB11FIP2 RAB8B RBM27 RBPJ RECQL RIC1 RP2 RRM2B SAMTOR SCYL2 SETX SF3B1 SIRT1 SLC30A6 SLC4A7 SLC5A3 SMAD4 SMARCAD1 SOCS4
SOS2 SP3 SPAST SRBD1 STT3B TBC1D23 TGFBR1 TNKS2 TNPO1 TRAPPC11 UBA6 WAPL WASHC4 WDFY1 YTHDF3 ZBTB33 ZBTB34 ZBTB6 ZDHHC17 ZFX ZFYVE16 ZMYM1 ZNF12 ZNF281 ZNF449
ZNF845
